Organism: Mus musculus
Source: miEAA, GO Annotations indirect mature

microRNAs (3):
mmu-miR-29a-3p, mmu-miR-758-3p, mmu-miR-15a-5p

microRNA set: positive regulation of calcium-independent cell-cell adhesion (GO:0051041)
